DSE
Homo sapiens, miEAA, miRTarBase mature

microRNAs (17):
- hsa-miR-629-3p
- hsa-miR-7157-5p
- hsa-miR-153-5p
- hsa-miR-7152-5p
- hsa-miR-1251-3p
- hsa-miR-370-3p
- hsa-miR-6776-3p
- hsa-miR-6893-3p
- hsa-miR-627-3p
- hsa-miR-3161
- hsa-miR-335-3p
- hsa-miR-4291
- hsa-miR-4310
- hsa-miR-3074-5p
- hsa-miR-21-5p
- hsa-miR-1255b-2-3p
- hsa-miR-599
